Organism: Mus musculus
Source: MSigDB 2026.2.Mm, GO molecular function

Members (92):
- Adprm (ADP-ribose/CDP-alcohol diphosphatase, manganese dependent)
- Apex1 (apurinic/apyrimidinic endonuclease 1)
- Apex2 (apurinic/apyrimidinic endonuclease 2)
- Ccl5 (C-C motif chemokine ligand 5)
- Ccr1 (C-C motif chemokine receptor 1)
- Ccr1l1 (C-C motif chemokine receptor 1 like 1)
- Cnp (2',3'-cyclic nucleotide 3' phosphodiesterase)
- Enpp1 (ectonucleotide pyrophosphatase/phosphodiesterase 1)
- Enpp2 (ectonucleotide pyrophosphatase/phosphodiesterase 2)
- Enpp3 (ectonucleotide pyrophosphatase/phosphodiesterase 3)
- Enpp6 (ectonucleotide pyrophosphatase/phosphodiesterase 6)
- Enpp7 (ectonucleotide pyrophosphatase/phosphodiesterase 7)
- Fan1 (FANCD2/FANCI-associated nuclease 1)
- Ficd (FIC domain containing)
- Gde1 (glycerophosphodiester phosphodiesterase 1)
- Gdpd1 (glycerophosphodiester phosphodiesterase domain containing 1)
- Gdpd2 (glycerophosphodiester phosphodiesterase domain containing 2)
- Gdpd3 (glycerophosphodiester phosphodiesterase domain containing 3)
- Gdpd4 (glycerophosphodiester phosphodiesterase domain containing 4)
- Gdpd5 (glycerophosphodiester phosphodiesterase domain containing 5)
- Gm45837
- Gna11 (guanine nucleotide binding protein, alpha 11)
- Gnaq (guanine nucleotide binding protein, alpha q polypeptide)
- Gnas (GNAS complex locus)
- Gnb1 (guanine nucleotide binding protein (G protein), beta 1)
- Gpcpd1 (glycerophosphocholine phosphodiesterase 1)
- Gpld1 (glycosylphosphatidylinositol specific phospholipase D1)
- Hmox1 (heme oxygenase 1)
- Mppe1 (metallophosphoesterase 1)
- Mpped1 (metallophosphoesterase domain containing 1)
- Mpped2 (metallophosphoesterase domain containing 2)
- Napepld (N-acyl phosphatidylethanolamine phospholipase D)
- Pde10a (phosphodiesterase 10A)
- Pde11a (phosphodiesterase 11A)
- Pde1a (phosphodiesterase 1A, calmodulin-dependent)
- Pde1b (phosphodiesterase 1B, Ca2+-calmodulin dependent)
- Pde1c (phosphodiesterase 1C)
- Pde3a (phosphodiesterase 3A, cGMP inhibited)
- Pde3b (phosphodiesterase 3B, cGMP-inhibited)
- Pde4a (phosphodiesterase 4A, cAMP specific)
- Pde4b (phosphodiesterase 4B, cAMP specific)
- Pde4c (phosphodiesterase 4C, cAMP specific)
- Pde4d (phosphodiesterase 4D, cAMP specific)
- Pde5a (phosphodiesterase 5A, cGMP-specific)
- Pde6a (phosphodiesterase 6A, cGMP-specific, rod, alpha)
- Pde6b (phosphodiesterase 6B, cGMP, rod receptor, beta polypeptide)
- Pde6c (phosphodiesterase 6C, cGMP specific, cone, alpha prime)
- Pde6d (phosphodiesterase 6D, cGMP-specific, rod, delta)
- Pde6g (phosphodiesterase 6G, cGMP-specific, rod, gamma)
- Pde6h (phosphodiesterase 6H, cGMP-specific, cone, gamma)
- Pde7a (phosphodiesterase 7A)
- Pde7b (phosphodiesterase 7B)
- Pde8a (phosphodiesterase 8A)
- Pde8b (phosphodiesterase 8B)
- Pde9a (phosphodiesterase 9A)
- Phospho1 (phosphatase, orphan 1)
- Plcb1 (phospholipase C, beta 1)
- Plcb2 (phospholipase C, beta 2)
- Plcb3 (phospholipase C, beta 3)
- Plcb4 (phospholipase C, beta 4)
- Plcd1 (phospholipase C, delta 1)
- Plcd3 (phospholipase C, delta 3)
- Plcd4 (phospholipase C, delta 4)
- Plce1 (phospholipase C, epsilon 1)
- Plcg1 (phospholipase C, gamma 1)
- Plcg2 (phospholipase C, gamma 2)
- Plch1 (phospholipase C, eta 1)
- Plch2 (phospholipase C, eta 2)
- Plcl1 (phospholipase C-like 1)
- Plcl2 (phospholipase C-like 2)
- Plcxd1 (phosphatidylinositol-specific phospholipase C, X domain containing 1)
- Plcxd2 (phosphatidylinositol-specific phospholipase C, X domain containing 2)
- Plcxd3 (phosphatidylinositol-specific phospholipase C, X domain containing 3)
- Plcz1 (phospholipase C, zeta 1)
- Pld1 (phospholipase D1)
- Pld2 (phospholipase D2)
- Pld3 (phospholipase D family member 3)
- Pld4 (phospholipase D family member 4)
- Pld6 (phospholipase D family member 6)
- Prune1 (prune exopolyphosphatase)
- Sgms1 (sphingomyelin synthase 1)
- Sgms2 (sphingomyelin synthase 2)
- Smpd1 (sphingomyelin phosphodiesterase 1, acid lysosomal)
- Smpd2 (sphingomyelin phosphodiesterase 2, neutral)
- Smpd3 (sphingomyelin phosphodiesterase 3, neutral)
- Smpd4 (sphingomyelin phosphodiesterase 4)
- Smpd5 (sphingomyelin phosphodiesterase 5)
- Smpdl3a (sphingomyelin phosphodiesterase, acid-like 3A)
- Smpdl3b (sphingomyelin phosphodiesterase, acid-like 3B)
- Tdp1 (tyrosyl-DNA phosphodiesterase 1)
- Tdp2 (tyrosyl-DNA phosphodiesterase 2)
- Tulp2 (TUB like protein 2)

Set: GOMF_PHOSPHORIC_DIESTER_HYDROLASE_ACTIVITY
phosphoric diester hydrolase activity
Exact source: GO:0008081
